# CLCN1

Organism: Homo sapiens
Source: Harmonizome dataset NURSA Protein-Protein Interactions
Set type: interacting protein
Association: protein-protein associations by co-occurrence of proteins in complexes recovered using IP-MS
Measurement: protein complex by immuno-precipitation followed by mass spectrometry

chloride channel, voltage-sensitive 1. The CLCN family of voltage-dependent chloride channel genes comprises nine members (CLCN1-7, Ka and Kb) which demonstrate quite diverse functional characteristics while sharing significant sequence homology. The protein encoded by this gene regulates the electric excitability of the skeletal muscle membrane. Mutations in this gene cause two forms of inherited human muscle disorders: recessive generalized myotonia congenita (Becker) and dominant myotonia (Thomsen). Alternative splicing results in multiple transcript variants. [provided by RefSeq, Mar 2012] (NCBI Entrez Gene Database, 1180)

Genes (1):
UBQLN4

Link: http://www.ncbi.nlm.nih.gov/gene/1180
